Organism: Drosophila melanogaster
Source: Gene Ontology annotations
Aspect: biological process
Evidence codes: ISS sequence or structural similarity

Genes annotated directly (1):
- Ald1 (Aldolase 1): involved in, ISS

GO term: fructose catabolic process
The chemical reactions and pathways resulting in the breakdown of fructose, the ketohexose arabino-2-hexulose.
Identifier: GO:0006001
Synonyms: fructose breakdown; fructose catabolism; fructose degradation
Parent terms: is a fructose metabolic process; is a hexose catabolic process
